Organism: Mus musculus
Source: Gene Ontology annotations
Aspect: biological process
Evidence codes: IEA electronic annotation; ISO sequence orthology

Genes annotated directly (5):
- Camk2d (calcium/calmodulin-dependent protein kinase II, delta): involved in, ISO
- Commd1 (COMM domain containing 1): involved in, IEA; ISO
- Nedd4l (neural precursor cell expressed, developmentally down-regulated gene 4-like): involved in, ISO
- Osr1 (odd-skipped related transcription factor 1): involved in, IEA; ISO
- Stk39 (serine/threonine kinase 39): involved in, IEA; ISO

Further genes annotated to more specific terms (4):
Agrn, Drd3, Fgf12, Pcsk9

GO term: negative regulation of sodium ion transmembrane transport
Any process that stops, prevents or reduces the frequency, rate or extent of sodium ion transmembrane transport.
Identifier: GO:1902306
Synonyms: down regulation of sodium ion membrane transport; down regulation of sodium ion transmembrane transport; down-regulation of sodium ion membrane transport; down-regulation of sodium ion transmembrane transport; downregulation of sodium ion membrane transport; downregulation of sodium ion transmembrane transport
Parent terms: is a negative regulation of sodium ion transport; is a regulation of sodium ion transmembrane transport; is a negative regulation of cation transmembrane transport
Regulates: negatively regulates sodium ion transmembrane transport
Child terms with annotated genes: negative regulation of sodium ion export across plasma membrane (2); negative regulation of sodium ion import across plasma membrane (3)
